Organism: Xenopus laevis
Source: Gene Ontology annotations
Aspect: biological process
Evidence codes: IEA electronic annotation

Genes annotated directly: acts upstream of or within, IEA (4):
slc31a1.S, slc31a2.S, slc31a1.L, atp7a.L

GO term: copper ion transmembrane transport
The directed movement of copper cation across a membrane.
Identifier: GO:0035434
Synonyms: copper cation transmembrane transport; copper ion membrane transport
Parent terms: is a copper ion transport; is a monoatomic cation transmembrane transport
